# GO0015299 solute:hydrogen antiporter activity

Organism: Homo sapiens
Source: miEAA, miRWalk GO mature

microRNAs (5):
- hsa-miR-106b-5p
- hsa-miR-122-5p
- hsa-miR-26b-5p
- hsa-miR-30c-5p
- hsa-miR-331-3p
